Organism: Homo sapiens
Source: DisGeNET, all sources
Class: Pathologic Function

Score 0.3 or more (101):
- ABAT (4-aminobutyrate aminotransferase)
- ACAT1 (acetyl-CoA acetyltransferase 1)
- ACHE (acetylcholinesterase (Yt blood group))
- ADCYAP1 (adenylate cyclase activating polypeptide 1)
- ADORA2A (adenosine A2a receptor)
- ADRA1B (adrenoceptor alpha 1B)
- AGT (angiotensinogen)
- ALAD (aminolevulinate dehydratase)
- ALPL (alkaline phosphatase, biomineralization associated)
- APEX1 (apurinic/apyrimidinic endodeoxyribonuclease 1)
- APOE (apolipoprotein E)
- ATP7A (ATPase copper transporting alpha)
- BCHE (butyrylcholinesterase)
- BDNF (brain derived neurotrophic factor)
- CAT (catalase)
- CCK (cholecystokinin)
- CHAT (choline O-acetyltransferase)
- CHRM1 (cholinergic receptor muscarinic 1)
- CHRNA3 (cholinergic receptor nicotinic alpha 3 subunit)
- CHRNA4 (cholinergic receptor nicotinic alpha 4 subunit)
- CHRNA5 (cholinergic receptor nicotinic alpha 5 subunit)
- CHRNA7 (cholinergic receptor nicotinic alpha 7 subunit)
- CHRNB4 (cholinergic receptor nicotinic beta 4 subunit)
- CLU (clusterin)
- ABCC2 (ATP binding cassette subfamily C member 2)
- CNR1 (cannabinoid receptor 1)
- CRH (corticotropin releasing hormone)
- CYP11A1 (cytochrome P450 family 11 subfamily A member 1)
- DRD1 (dopamine receptor D1)
- DRD2 (dopamine receptor D2)
- DRD3 (dopamine receptor D3)
- FAAH (fatty acid amide hydrolase)
- FGF2 (fibroblast growth factor 2)
- FOXG1 (forkhead box G1)
- FOS (Fos proto-oncogene, AP-1 transcription factor subunit)
- GABRA5 (gamma-aminobutyric acid type A receptor subunit alpha5)
- GAD2 (glutamate decarboxylase 2)
- GAMT (guanidinoacetate N-methyltransferase)
- GNB3 (G protein subunit beta 3)
- GRIK1 (glutamate ionotropic receptor kainate type subunit 1)
- HTR1A (5-hydroxytryptamine receptor 1A)
- HTR1B (5-hydroxytryptamine receptor 1B)
- IDH2 (isocitrate dehydrogenase (NADP(+)) 2)
- IFNB1 (interferon beta 1)
- IL1B (interleukin 1 beta)
- IL6 (interleukin 6)
- IMPA1 (inositol monophosphatase 1)
- INS (insulin)
- KCNA2 (potassium voltage-gated channel subfamily A member 2)
- KCNJ11 (potassium inwardly rectifying channel subfamily J member 11)
- KCNQ2 (potassium voltage-gated channel subfamily Q member 2)
- LEP (leptin)
- LETM1 (leucine zipper and EF-hand containing transmembrane protein 1)
- MECP2 (methyl-CpG binding protein 2)
- MT3 (metallothionein 3)
- NGF (nerve growth factor)
- NGFR (nerve growth factor receptor)
- NOS1 (nitric oxide synthase 1)
- NOS2 (nitric oxide synthase 2)
- NPY (neuropeptide Y)
- OPRK1 (opioid receptor kappa 1)
- OPRM1 (opioid receptor mu 1)
- OXT (oxytocin/neurophysin I prepropeptide)
- PAM (peptidylglycine alpha-amidating monooxygenase)
- PDYN (prodynorphin)
- POLG (DNA polymerase gamma, catalytic subunit)
- POMC (proopiomelanocortin)
- PRKCD (protein kinase C delta)
- PTGS2 (prostaglandin-endoperoxide synthase 2)
- PVALB (parvalbumin)
- REST (RE1 silencing transcription factor)
- SLC1A1 (solute carrier family 1 member 1)
- SLC2A1 (solute carrier family 2 member 1)
- SLC6A1 (solute carrier family 6 member 1)
- SLC6A2 (solute carrier family 6 member 2)
- SLC8A1 (solute carrier family 8 member A1)
- SLC8A3 (solute carrier family 8 member A3)
- SOD2 (superoxide dismutase 2)
- SST (somatostatin)
- SSTR2 (somatostatin receptor 2)
- CDKL5 (cyclin dependent kinase like 5)
- SYN2 (synapsin II)
- TBCD (tubulin folding cofactor D)
- TCF4 (transcription factor 4)
- TRH (thyrotropin releasing hormone)
- TSC1 (TSC complex subunit 1)
- TSC2 (TSC complex subunit 2)
- SLC30A1 (solute carrier family 30 member 1)
- MPDZ (multiple PDZ domain crumbs cell polarity complex component)
- NRP2 (neuropilin 2)
- SIGMAR1 (sigma receptor chaperone 1)
- PNKP (polynucleotide kinase 3'-phosphatase)
- GHRL (ghrelin and obestatin prepropeptide)
- RBFOX1 (RNA binding fox-1 homolog 1)
- CNNM2 (cyclin and CBS domain divalent metal cation transport mediator 2)
- PLPPR1 (phospholipid phosphatase related 1)
- SLC17A7 (solute carrier family 17 member 7)
- SLC12A5 (solute carrier family 12 member 5)
- MIB1 (MIB E3 ubiquitin protein ligase 1)
- PIGM (phosphatidylinositol glycan anchor biosynthesis class M)
- HCN1 (hyperpolarization activated cyclic nucleotide gated potassium channel 1)

Score 0.1 to 0.3 (1):
- ABCB1 (ATP binding cassette subfamily B member 1)

Disease: Seizures, Somatosensory
UMLS: C0422850
